mycosis fungoides
Caenorhabditis elegans, Alliance of Genome Resources disease annotations

A chronic, malignant T-cell lymphoma of the skin. In the late stages, the LYMPH NODES and viscera are affected.

Identifier: DOID:8691
Synonyms: MF; mycosis fungoides lymphoma
Parent terms: is a primary cutaneous T-cell non-Hodgkin lymphoma
Evidence codes: IEA electronic annotation

Associated genes (3):
- sod-3 (Superoxide dismutase): marker via orthology, IEA based on SOD2 (Hsa)
- hif-1 (Hypoxia-inducible factor 1;PAS domain-containing protein): marker via orthology, IEA based on HIF1A (Hsa)
- sod-2 (Superoxide dismutase): marker via orthology, IEA based on SOD2 (Hsa)
